Organism: Mus musculus (genes given as human orthologs)
Source: Harmonizome dataset MPO Gene-Phenotype Associations
Set type: phenotype
Association: gene-phenotype associations from phenotyping studies of knockout mice
Measurement: association by various assays depending on phenotype

Genes (14):
- PLCE1 (phospholipase C epsilon 1)
- NFATC1 (nuclear factor of activated T cells 1)
- NTF3 (neurotrophin 3)
- HEY2 (hes related family bHLH transcription factor with YRPW motif 2)
- TGFB2 (transforming growth factor beta 2)
- FOXC1 (forkhead box C1)
- ADAM19 (ADAM metallopeptidase domain 19)
- SOS1 (SOS Ras/Rac guanine nucleotide exchange factor 1)
- GATA5 (GATA binding protein 5)
- NOS3 (nitric oxide synthase 3)
- KLF3 (KLF transcription factor 3)
- NKX2-5 (NK2 homeobox 5)
- EFNA1 (ephrin A1)
- HOXA1 (homeobox A1)

Set: abnormal aortic valve cusp morphology
any structural anomaly of the three fibrous triangular components and associated flap of the aortic valve (Mammalian Phenotype Ontology, MP_0010595)
Link: http://www.informatics.jax.org/searches/Phat.cgi?id=MP:0010595
